Organism: Homo sapiens
Source: DSigDB
Evidence: text mining of abstracts

Genes named with it (1):
- PHETA1 (PH domain containing endocytic trafficking adaptor 1): PMID 22980863, 19475425, 22282611, 22305539, 22537973, 20177822

Compound: 3-Methyl-1-butanol
